Organism: Rattus norvegicus
Source: Gene Ontology annotations
Aspect: molecular function
Evidence codes: IEA electronic annotation; ISO sequence orthology; ISS sequence or structural similarity

Genes annotated directly (1):
- Fahd1: enables, ISS; IEA; ISO

GO term: fumarylpyruvate hydrolase activity
Catalysis of the reaction: fumarylpyruvate + H2O = fumarate + pyruvate + H+.
Identifier: GO:0034545
Parent terms: is a hydrolase activity, acting on carbon-carbon bonds, in ketonic substances
